Set: plcg1
Organism: Homo sapiens
Source: Harmonizome dataset GeneRIF Biological Term Annotations
Set type: biological term
Association: gene-biological term associations from literature-supported statements describing functions of genes
Measurement: association by literature curation
phospholipase C, gamma 1. The protein encoded by this gene catalyzes the formation of inositol 1,4,5-trisphosphate and diacylglycerol from phosphatidylinositol 4,5-bisphosphate. This reaction uses calcium as a cofactor and plays an important role in the intracellular transduction of receptor-mediated tyrosine kinase activators. For example, when activated by SRC, the encoded protein causes the Ras guanine nucleotide exchange factor RasGRP1 to translocate to the Golgi, where it activates Ras. Also, this protein has been shown to be a major substrate for heparin-binding growth factor 1 (acidic fibroblast growth factor)-activated tyrosine kinase. Two transcript variants encoding different isoforms have been found for this gene. [provided by RefSeq, Jul 2008] (NCBI Entrez Gene Database, 5335)

Genes (3):
- PLCG1 (phospholipase C gamma 1)
- BRAP (BRCA1 associated protein)
- APOC1 (apolipoprotein C1)
